Organism: Nakaseomyces glabratus CBS 138
Source: Candida Genome Database phenotype annotations

Genes whose perturbation gives this phenotype (2):
- TPO1_1: null, haploid, classical genetics PMID:26512119
- TPO1_2 (MFS transporter): null, haploid, classical genetics PMID:26512119

Phenotype: resistance to chemicals: decreased (mancozeb)
Parent terms: is a resistance to chemicals: decreased
